vesicle (GO:0031982)
Rattus norvegicus, miEAA, GO Annotations indirect mature

microRNAs (17):
rno-miR-1-3p, rno-miR-128-3p, rno-miR-133a-3p, rno-miR-133a-5p, rno-miR-133b-3p, rno-miR-139-5p, rno-miR-141-3p, rno-miR-146a-5p, rno-miR-150-5p, rno-miR-203a-3p, rno-miR-292-5p, rno-miR-29a-3p, rno-miR-29b-3p, rno-miR-30a-5p, rno-miR-30b-5p, rno-miR-30e-5p, rno-miR-350
